Organism: Danio rerio
Source: Gene Ontology annotations
Aspect: cellular component
Evidence codes: IBA biological aspect of ancestor; IEA electronic annotation; ISS sequence or structural similarity

Genes annotated directly (4):
- cog3 (component of oligomeric golgi complex 3): located in, IEA
- golga2 (golgin A2): is active in, IBA | located in, IEA
- gosr1 (golgi SNAP receptor complex member 1): located in, IEA
- rab3gap1 (RAB3 GTPase activating protein subunit 1): located in, ISS

Genes annotated directly: is active in, IBA (7):
- golgb1 (golgin B1)
- kdelr2a (KDEL endoplasmic reticulum protein retention receptor 2a)
- kdelr3 (KDEL endoplasmic reticulum protein retention receptor 3)
- map6a (microtubule-associated protein 6a)
- map6b (microtubule-associated protein 6b)
- map6d1 (MAP6 domain containing 1)
- trappc6b (trafficking protein particle complex subunit 6B)

Further genes annotated to more specific terms (1):
rab18b

GO term: cis-Golgi network
The network of interconnected tubular and cisternal structures located at the convex side of the Golgi apparatus, which abuts the endoplasmic reticulum.
Identifier: GO:0005801
Synonyms: cis Golgi network
Parent terms: is a intracellular membrane-bounded organelle; part of Golgi apparatus
Child terms with annotated genes: cis-Golgi network membrane (1)
